Hyperglycemia and Hyperlipidemia Trigger beta-Cell Apoptosis
Homo sapiens, Enrichr library Elsevier Pathway Collection

Set type: genes taking part in a curated pathway
Resource: http://www.transgene.ru/disease-pathways/

Genes (28):
ATF4 NOS2 DDIT3 KCNJ11 EDEM2 CPE SLC2A1 XBP1 ERN1 BAD PDX1 CEBPB FFAR1 CPT1A BCL2 ATF3 SLC2A2 EDEM1 GCK INS ST18 CREM ATF6 EIF2S1 LDHA
PPARD UCP2 EIF2AK3
